malate transport
Mus musculus, Gene Ontology annotations

The directed movement of malate into, out of or within a cell, or between cells, by means of some agent such as a transporter or pore.

Identifier: GO:0015743
Parent terms: is a C4-dicarboxylate transport
Child terms with annotated genes: malate transmembrane transport (3)
Aspect: biological process
Evidence codes: ISO sequence orthology

Genes annotated directly (1):
- Slc25a10 (solute carrier family 25 (mitochondrial carrier, dicarboxylate transporter), member 10): involved in, ISO

Further genes annotated to more specific terms (2):
Ucp2 Slc25a11
